Gene list: GOBP_REGULATION_OF_MYELOID_LEUKOCYTE_DIFFERENTIATION
Species: Mus musculus
Database: MSigDB 2026.2.Mm, GO biological process
Description: regulation of myeloid leukocyte differentiation
Exact source: GO:0002761

Members (148):
Acin1, Adam8, Adipoq, Apc, Apcs, Asxl2, C1qc, Calca, Car2, Cartpt, Casp8, Ccl3, Ccl5, Ccl9, Ccr1, Ccr1l1, Cd101, Cd4, Cd74, Cdk6, Ceacam1, Cebpb, Cldn18, Clec2d, Clec2g,
Clec2i, Coro1c, Creb1, Csf1, Csf1r, Ctnnb1, Ctnnbip1, Cul4a, Dcstamp, Dlk1, Eeig1, Erfe, Esrra, Evi2b, Fadd, Fbn1, Fbxw7, Fes, Fgfr3, Fos, Foxp1, Fshb, Fshr, Fstl3, Gata2,
Gfi1b, Gnas, Gpr137, Gpr137b, Gpr55, Gpr68, Gsk3b, Hax1, Hcls1, Hoxa7, Hsf1, Id2, Ifnb1, Ifng, Ikzf1, Il12b, Il17a, Il20, Il23a, Il3, Il34, Il4, Il5, Inpp4b, Inpp5d,
Itgam, Jun, Kitl, Klf10, Lef1, Lif, Lrrc17, Ltf, Lyn, Mafb, Mir223, Mitf, Mtor, Myc, Ndfip1, Nedd9, Nf1, Ninj1, Nme1, Notch2, Ocstamp, Pias3, Pik3r1, Pilrb1, Pla2g3,
Pou4f1, Pou4f2, Ppargc1b, Ppp3ca, Prdm16, Prkca, Prxl2a, Ptpn2, Qki, Rab44, Rara, Rassf2, Rb1, Rbp1, Ripk1, Ror2, Rptor, Runx1, Sfrp1, Slc9b2, Stac2, Stat5a, Tal1, Taok3, Tcta,
Tesc, Tfe3, Tgfb1, Thoc5, Tjp2, Tm4sf19, Tmem178, Tmem64, Tnf, Tnfaip6, Tnfrsf11a, Tnfrsf11b, Tnfsf11, Tob2, Traf6, Trem2, Trib1, Tyrobp, Ubash3b, Zbtb46, Zbtb7a, Zfp36l1, Zfpm1
